# regulation of cell growth

Organism: Homo sapiens
Source: Harmonizome dataset GO Biological Process Annotations 2015
Set type: biological process

Any process that modulates the frequency, rate, extent or direction of cell growth. (Gene Ontology, GO_0001558)

Genes (322):
ACVR1B, ACVRL1, ADAM10, ADAM15, ADAM17, ADIPOR1, ADIPOR2, ADNP2, ADRB1, AGT, AGTR1, AGTR2, AKAP6, AKT1, ALOX12, ANAPC2, APBB1, APBB2, APOE, ARHGAP4, ARHGEF11, AVP, AVPR1A, BAP1, BARHL2,
BCAR1, BCL2, BCL6, BDKRB1, BDNF, BLTP1, BLZF1, BMP10, BMPR2, BST2, BTG1, C10orf90, CAMK2D, CAPRIN2, CAV3, CCDC85B, CCN1, CCN2, CCN3, CCN4, CCN5, CCN6, CD320, CD38, CDA,
CDH4, CDHR2, CDK11A, CDK11B, CDK5, CDK5R1, CDKL3, CDKL5, CDKN1A, CDKN1B, CDKN2A, CDKN2AIP, CDKN2C, CDKN2D, CEP43, CGREF1, CHPT1, CIB1, CISH, COL14A1, CRIM1, CRLF3, CRYAB, CSNK2A1, CSNK2A3,
CTTN, CXCL12, CXCL16, CYBA, CYP27B1, DACT3, DCBLD2, DCC, DCSTAMP, DCUN1D3, DDR1, DDX3X, DERL2, DNAJB2, DNAJC2, DNM2, DNPH1, DRAXIN, DSCAM, EAF2, EBAG9, EGLN2, EI24, ENO1, ENPP1,
ERBB2, ESM1, ESR2, EXOSC2, EXOSC4, EXOSC9, EXTL3, F2, FAM107A, FBLN5, FBP1, FGF13, FHL1, FLCN, FN1, FOXK1, FRZB, FXN, FXYD2, GAL, GAS1, GDF2, GDF9, GNG4, GOLGA4,
GREM1, GSK3A, GSK3B, H1-5, H3-5, HBEGF, HDGFL2, HEMK2, HNF4A, HPN, HRG, HTRA1, HTRA3, HTRA4, HYAL1, HYAL2, IGFBP1, IGFBP2, IGFBP3, IGFBP4, IGFBP5, IGFBP6, IGFBP7, IGFBPL1, IL17RB,
IL2, IL9, IL9R, ILK, ING1, INHBA, INO80, INS, IP6K2, ISLR2, IST1, ITCH, JADE1, KAZALD1, KIF14, KIF26A, KRT17, LEF1, LGI1, LIMK1, LMTK1, LMX1A, LPAR3, LTBP4, MACF1,
MACROH2A1, MACROH2A2, MAD2L2, MAP1B, MAP2K5, MAPT, MEGF8, MELTF, MGLL, MMP14, MSX1, MT3, MTPN, MUL1, MYL2, MYOCD, NAIF1, NDEL1, NDRG3, NDUFA13, NDUFS3, NET1, NGF, NKX6-1, NME6,
NOL8, NPPA, NPPB, NPR1, NRCAM, NRG3, NRP1, NTN1, NTRK3, OGFR, OMG, OSGIN1, PAFAH1B1, PAPPA2, PHB1, PI16, PLCE1, PLXNA3, PLXNA4, PML, PPARD, PPARG, PPP1R1C, PPP1R9B, PPP2CA,
PPP2R1A, PPT1, PRKCQ, PRSS2, PSMD10, PSRC1, PTK2B, PTPRJ, RAB11A, RAB33B, RACK1, RASGRP2, RBBP7, RERG, RND2, RNF6, RPS6KA1, RPS6KA3, RTN4, S100A8, S100A9, SCGB3A1, SEMA3A, SEMA3F, SEMA4D,
SEMA4F, SEMA5A, SEMA7A, SERPINE2, SERTAD2, SERTAD3, SFN, SFRP1, SFRP2, SGK1, SGK2, SH3BP4, SIPA1, SIRT1, SLC25A33, SLC44A4, SLC9A1, SLIT1, SLIT2, SLIT3, SMAD3, SMAD4, SMARCA2, SMARCA4, SOCS2,
SOX17, SPART, SPHK1, SPOCK1, SPP1, SRF, ST7L, STK11, SUPV3L1, TAF9, TAF9B, TAOK2, TCHP, TFRC, TGFB1, TGFB2, TGFBR1, TMC8, TMEM97, TNFRSF12A, TNK1, TNR, TP53, TP53TG5, TRIM32,
TRIM40, TRO, TRPV2, TSG101, TSPYL2, TTL, TWF2, UCN, ULK1, ULK2, URI1, USP47, UTS2R, VEGFA, WDR36, WFDC1, WNT11, WNT3, WNT3A, WNT5A, WT1, ZNF639

Link: http://amigo.geneontology.org/amigo/term/GO:0001558
